Transcription factor: NFATC3 (nuclear factor of activated T cells 3)
Species: Homo sapiens
Database: ChEA3 tissue library, pancreas
Content: genes co-expressed with the factor in samples of this tissue

Co-expressed genes (300):
IRF4, IKZF1, CD48, CYTIP, GIMAP7, DOCK8, CD52, ARHGAP25, EVI2B, STK17B, RASSF2, TAGAP, GAPT, TRAF3IP3, APBB1IP, SASH3, RIPOR2, PTPRCAP, DOCK2, GIMAP4, RCSD1, ZEB2, TBX21, GVINP1, HCLS1,
MNDA, LCP2, BCL2, LY86, EPB41, JAML, ARHGEF6, NKG7, TIPE2, AL078584.1, SNX20, PIK3CG, AC013264.1, GIMAP6, BCL11B, MATK, GMFG, DOK2, AIF1, NHSL2, TRGC2, IL16, FGR, GIMAP5, SLA,
CX3CR1, MBNL3, C19orf38, LCP1, SP140, EVI2A, ZCCHC7, STAP1, NCKAP1L, TRAT1, CYRIA, GIT2, PLEK, C1orf162, PPP1R16B, GIMAP1, BTLA, GZMB, H4C13, GPR65, CD2, TNFSF8, PTPN22, ERG, TYROBP,
PIK3R5, FAM78A, KLRB1, IRF8, CLEC10A, WAS, PAX5, TASL, GYPB, TRAC, GPR174, TMEM71, STK4, C1orf115, GZMH, H1-3, HBA1, TCL1A, FCRL6, HBA2, IPCEF1, FYB1, RP11-849F2.7, FNBP1, ARHGAP15,
FCHSD2, CASP1, CD247, GNLY, SH2D1A, TRAK2, TFEC, S100A8, STK10, GZMA, IRAG2, LSP1, CALHM6, PRKCB, GIMAP8, NCF2, BTK, H2AC16, SKAP1, L3MBTL3, UTS2, S100A9, FLI1, FLACC1, GIMAP2,
P2RY10, H3C11, PHOSPHO1, ZNF831, CST7, BCL11A, ICAM3, PYHIN1, CD244, LRRK2, GYPA, NCR1, ZNF366, NIN, SLAMF6, H2AC8, HCK, CD3E, SSH2, FCGR3A, PRKCQ, TCP11L2, ZEB1, CEACAM21, GYPC,
THEMIS, CCL14, PRF1, NCF1B, MEF2C, NCF1, ABI3, MSX2P1, FGFBP2, CXCR1, LILRA4, ARHGAP9, AC009950.1, UBASH3A, MYO1G, S100A12, RASSF3, MEOX2, CD53, CD37, ARL11, LYN, BANK1, GPSM3, CYBB,
AKNA, CTB-133G6.1, GNGT2, CD160, P2RY13, RUBCNL, IKZF3, PTPRC, NFATC2, SWT1, ARHGDIB, CD5L, SMAP2, FPR1, PREX2, BCL2A1, RPS27, PIP4K2A, GAB3, MORC3, RP11-206L10.8, DTHD1, ZNF75A, H2BC7, BIN2,
TRGC1, PRKCH, JAK2, IL2RB, SAMSN1, FCGR3B, CD180, FAM107A, MEFV, CXCR2, CD300A, ANO2, STX11, H2AC17, LST1, DNASE1L3, TRGV7, BCL2L2-PABPN1, H2AC20, MYO1F, C11orf21, PROK2, MIER1, NCF4, FAM13B,
SLAMF1, HEMGN, ANP32B, H2AC14, PCMTD1, FASLG, MOB3A, TBC1D31, WIPF1, TNMD, FABP4, TRBC1, AQP9, SCLT1, H2AC21, RP11-1094M14.8, VPREB3, PSTPIP1, XXBAC-BCX360G3.2, XXBAC-BPG554J19.2, SIGLEC17P, CD46P1, IFIT1B, TXK, MARCHF1,
TNF, SNCA, ERBIN, HNRNPA3P6, CDYL, IFNG, PTPN6, CA1, RP11-75L1.2, FAM30C, CCDC69, SH2D2A, KLRC4-KLRK1, RAB8B, IRF2, MPEG1, LILRA1, CELF2, SIGLEC9, ADGRE1, CD28, H4C6, MBD2, IL18RAP, TXLNB,
C12orf42, WDFY4, FAM117B, IGLL5, TRGV4, CCR6, ABCD2, C1DP5, H2BC14, GBP5, SPTA1, HBB, ELK4, YY1AP1, KLF1, TKTL1, AGTPBP1, CYFIP2, NCR3, TIFAB, SPI1, CEACAM3, FCN1, BCL6B, UTRN
